Organism: Bos taurus
Source: Gene Ontology annotations
Aspect: biological process
Evidence codes: IEA electronic annotation

Genes annotated directly (1):
- SLC26A7 (solute carrier family 26 member 7): involved in, IEA

GO term: gluconate transmembrane transport
The process in which gluconate is transported across a membrane. Gluconate is the aldonic acid derived from glucose.
Identifier: GO:0035429
Synonyms: gluconate membrane transport
Parent terms: is a carbohydrate transmembrane transport; is a aldonate transmembrane transport
